Transcription factor: MECOM (MDS1 and EVI1 complex locus)
Species: Homo sapiens
Database: ChEA3 tissue library, colon
Content: genes co-expressed with the factor in samples of this tissue

Co-expressed genes (300):
CFTR, ATP8B1, ATP10B, MYB, CRYBG1, POF1B, SH3BGRL2, PKP2, FRYL, NRIP1, EDEM3, XK, TRIM2, EHF, GOLIM4, GUCY2C, SLC9A2, ZBTB38, RALGAPA2, SLC35A3, CDH17, SACK1B, DSG2, MYO5B, ATP8A1,
ARFGEF3, LRATD1, TMEM168, SEMA5A, IQGAP2, CD24, MAP7, RBM47, LGR4, OTULINL, ARFGEF1, KIF16B, CTNND1, SPTBN1, ATP1B1, TM9SF3, DSC2, SATB2, PLCH1, FMN1, KIF13B, GPBP1L1, FARP2, SYTL2, SHROOM3,
FBXO34, EPCAM, AFDN, PTPRK, GFPT1, SPG11, PLCE1, PFKFB2, MYO1E, FZD5, HOOK1, GALNT3, CD2AP, PANK3, CASK, FAR2, CAST, GOLGB1, KLF3, PGGT1B, TLN2, HEPH, SUCLG2, CLMN, CLINT1,
PARP4, LIMA1, SLC25A24, ETS2, RAB11FIP1, GALNT7, NDUFS1, SLC30A9, GIPC2, TPD52, PRELID2, ARFGEF2, SH3D19, UNC13B, ATP11B, MIER1, PHKB, GNE, FNBP1L, GALNT4, FAM135A, DIAPH2, SLC35F5, ARHGEF38, ARSD,
DLG3, CCDC186, PTBP3, PLS1, AKAP9, CLCN3, USP54, ERLIN2, EEIG2, RPS6KA3, PTPRD, LMBRD2, SLC35D1, UGT8, MAGI3, NCOR1, PPARG, SPAG1, MLEC, PPP1R1B, HSD17B4, NET1, MYO1D, ANKDD1B, EPB41L4B,
GCC2, CD164, PLEKHH1, ARHGAP32, EXPH5, SOWAHB, TRABD2A, XIAP, KRT20, PLD1, PPARA, DYRK2, DUSP16, IQGAP1, NOX1, NIPAL2, SIPA1L2, GPD1L, PRLR, ZKSCAN1, MFSD6, GOLM1, SMIM14, CDH1, KIAA1671,
PIK3C2B, ZNF33A, SERINC5, CHD9, CPT1A, TMEM87B, GPA33, NR3C2, MBOAT1, PATJ, KRCC1, CDS1, PRKAA1, PLEKHA6, NBR1, MCTP2, RREB1, CMTM4, CNTN3, VPS36, ESRP1, RAPGEF5, CDC42SE2, TSPAN8, LY75,
PREP, TBL1XR1, LY75-CD302, PTPN3, KIAA0232, AKAP1, ROCK2, EML4, AFTPH, FCGBP, NIPAL1, ACSM3, GOLGA4, LRRCC1, VAV3, DOP1B, SH3RF2, SLC41A2, HNF4A, PARM1, MAOA, LRRC31, FCHO2, MYO5C, HNMT,
RASSF6, BCL2L15, TNFRSF11A, LGALS4, PAFAH2, SH3YL1, ZNF91, SLC4A4, KB-1247B1.1, TOX3, NAPEPLD, SLC67A2, KDM4C, DSP, TMPRSS2, CDC50B, LNX2, FGD4, SLC26A2, VIL1, BLTP1, EHHADH, IRF6, MCU, CCND2,
PPARGC1A, ERAP1, MIA3, SYNE2, GALM, GAREM1, VPS13D, EXOC1, ERBB3, DENND4C, NR5A2, TFCP2L1, ACOX1, PDCD4, MOB3B, MYRIP, RRBP1, GCNT1, ITGA6, ARHGAP44, CORO2A, ZDHHC23, EPS8, GNAQ, LRRFIP2,
DNAJC13, TRIQK, ST6GALNAC1, GOLGA3, A1CF, SLC35B3, CASP7, IBTK, ZNF808, TMEM87A, RP11-284B18.3, SLC44A3, AHCYL2, USH1C, PAPSS2, NEO1, SNX13, FNIP2, EPHB2, GALNT5, B3GNT5, SYNJ2BP, VWA5A, RP11-568K15.1, UQCRC2,
MARVELD2, TLCD4, PAQR8, COG2, RALGAPA1, CASD1, NOSTRIN, IFNK, PCDH1, P2RY1, CHP1, C1orf21, ACSL5, CMAS, RAVER2, NCOA2, APAF1, DENND1B, KLF5, VPS13C, ICA1, FERMT1, PDZD8, STXBP5, ATP7B
